# neuroendocrine cell differentiation

Organism: Sus scrofa
Source: Gene Ontology annotations
Aspect: biological process
Evidence codes: IEA electronic annotation

The process in which a relatively unspecialized cell acquires specialized structural and/or functional features of a neuroendocrine cell. A neuroendocrine cell is a cell that receives input form a neuron which controls the secretion of an endocrine substance.

Genes annotated directly (2):
- BCCIP (BRCA2 and CDKN1A interacting protein): involved in, IEA
- WNT11 (Wnt family member 11): involved in, IEA

Further genes annotated to more specific terms (4):
RFX6, PAX4, ARX, INSM1

Identifier: GO:0061101
Parent terms: is a neuron differentiation; is a neuroepithelial cell differentiation
Child terms with annotated genes: adrenal chromaffin cell differentiation (1); intestinal enterochromaffin enteroendocrine cell differentiation (1); intestinal type G enteroendocrine cell differentiation (1); intestinal type D enteroendocrine cell differentiation (2)
